Compound: Vandetanib
Species: Homo sapiens
Database: DSigDB
Evidence: kinase inhibitor profiling, RBC panel

Targets (12):
- EPHB4 (EPH receptor B4): 13.0% of control activity at 0.5uM
- ABL1 (ABL proto-oncogene 1, non-receptor tyrosine kinase): 11.74% of control activity at 0.5uM
- KDR (kinase insert domain receptor): 12.55% of control activity at 0.5uM
- RET (ret proto-oncogene): 3.93% of control activity at 0.5uM
- EPHA6 (EPH receptor A6): 3.27% of control activity at 0.5uM
- ABL2 (ABL proto-oncogene 2, non-receptor tyrosine kinase): 14.01% of control activity at 0.5uM
- LCK (LCK proto-oncogene, Src family tyrosine kinase): 3.59% of control activity at 0.5uM
- PTK6 (protein tyrosine kinase 6): 7.28% of control activity at 0.5uM
- EGFR (epidermal growth factor receptor): 6.65% of control activity at 0.5uM
- YES1 (YES proto-oncogene 1, Src family tyrosine kinase): 11.34% of control activity at 0.5uM
- LYN (LYN proto-oncogene, Src family tyrosine kinase): 10.85% of control activity at 0.5uM
- SRC (SRC proto-oncogene, non-receptor tyrosine kinase): 11.03% of control activity at 0.5uM
